INSR (insulin receptor) (part 2 of 2)
Homo sapiens, GTRD 20.06

Method: at least one ChIP-seq meta-cluster of the factor in the promoter, -1000 to +100 bp from the transcription start site

Bound genes, continued:
LIG1, LIG3, LIME1, LIMK2, LIMS1, LIN37, LIN7B, LIN7C, LINC00652, LINC00662, LINC00667, LINC00680, LINC00863, LINC01124, LINC01126, LINC01144, LINC01159, LINC01359, LINC01547, LINC01569, LINC01843, LINC01970, LINC02848, LINC02985, LINC02987,
LIPT2, LITATS1, LLGL1, LLPH, LLPH-DT, LMAN2, LMBRD2, LMNA, LMNB2, LMTK3, LNC-LBCS, LNCTAM34A, LOC100506235, LOC100507250, LOC100652758, LOC100996437, LOC101927687, LOC101928053, LOC101928401, LOC101929270, LOC101929566, LOC101929609, LOC105369167, LOC105369885, LOC105372430,
LOC105372480, LOC105372705, LOC105376060, LOC105377329, LOC105379109, LOC124900217, LOC124900339, LOC124901405, LOC124902280, LOC124902453, LOC124903629, LOC124904048, LOC124904154, LOC124904634, LOC124904642, LOC124904695, LOC124904890, LOC124904917, LOC127814295, LONP2, LPGAT1, LPGAT1-AS1, LPIN2, LPXN, LRBA,
LRCH3, LRCH4, LRGUK, LRIF1, LRIG1, LRPAP1, LRPPRC, LRRC28, LRRC37A3, LRRC37A5P, LRRC37B, LRRC41, LRRC45, LRRC46, LRRC47, LRRC4C, LRRC59, LRRC61, LRRC8A, LRRFIP2, LRSAM1, LRWD1, LSG1, LSM10, LSM14A,
LSM5, LSR, LTA4H, LTN1, LUC7L, LUC7L3, LYPD5, LYPLA2, LYRM2, LYSMD1, LYSMD2, LZIC, LZTR1, M6PR, MACROD1, MACROH2A1, MAD2L1BP, MAD2L2, MADCAM1, MAF, MAF1, MAGEF1, MAHAC, MAIP1, MAK16,
MALAT1, MAML3, MAMSTR, MAN1A1, MAN2B2, MAN2C1, MANBAL, MAOB, MAP1LC3B, MAP1S, MAP2, MAP2K3, MAP2K5, MAP2K5-DT, MAP3K10, MAP3K11, MAP3K12, MAP3K14, MAP3K4, MAP4K3, MAP4K3-DT, MAP4K4, MAPDA, MAPK14, MAPK8,
MAPK8IP3, MAPKAPK5, MAPKAPK5-AS1, MARCHF5, MARCHF6, MARCHF6-DT, MARCHF7, MARF1, MARK1, MARK4, MARS1, MASP2, MAST3, MAST4, MASTL, MAT2A, MAT2B, MATR3, MAU2, MAVS, MAX, MAZ, MBD6, MBNL1, MBTPS2,
MCAT, MCEE, MCL1, MCM3AP, MCM4, MCM8, MCM8-AS1, MCPH1, MCPH1-DT, MCRIP2, MCUB, MDFIC, MDGA1, MDH1, MDH1B, MDM2, MEA1, MED11, MED15, MED18, MED22, MED23, MED24, MED27, MED29,
MED6, MEIS1, MEIS2, MEMO1, MEN1, MEPCE, MERTK, MESD, METAP1D, METTL13, METTL15, METTL17, METTL18, METTL21A, METTL22, METTL25, METTL25B, METTL26, METTL2A, METTL3, METTL8, MEX3A, MFAP3, MFF, MFF-DT,
MFN2, MFSD11, MGA, MGME1, MGRN1, MHENCR, MIA2, MICALL2, MICOS13, MICU2, MIDN, MIEF1, MIIP, MIMT1, MINDY2, MINDY2-DT, MIOS, MIR1302-3, MIR1538, MIR191, MIR1915, MIR22HG, MIR3142HG, MIR3188, MIR3189,
MIR3190, MIR320A, MIR34AHG, MIR3912, MIR3936HG, MIR4449, MIR4470, MIR4492, MIR4515, MIR4519, MIR4522, MIR4638, MIR4727, MIR4754, MIR5091, MIR5188, MIR548AL, MIR5588, MIR5696, MIR638, MIR6781, MIR6853, MIR762, MIR762HG, MISO1,
MITD1, MITF, MKKS, MKLN1, MKNK2, MKRN2, MKRN3, MLF2, MLLT10, MMAB, MMACHC, MMADHC, MMP15, MMS19, MNAT1, MNMIP1, MNS1, MOB1A, MOB3A, MOB4, MOCS1, MON1A, MON2, MORF4L1, MORN1,
MORN4, MOSMO, MPC2, MPDU1, MPDU1-AS1, MPHOSPH10, MPHOSPH6, MPHOSPH9, MPI, MPV17, MPV17L, MRFAP1L2, MRGBP, MRM1, MRM2, MRM3, MRNIP, MRNIP-DT, MROH8, MRPL10, MRPL11, MRPL12, MRPL13, MRPL14, MRPL16,
MRPL17, MRPL18, MRPL19, MRPL20, MRPL20-AS1, MRPL21, MRPL24, MRPL3, MRPL30, MRPL32, MRPL33, MRPL36, MRPL38, MRPL39, MRPL40, MRPL42, MRPL44, MRPL46, MRPL48, MRPL50, MRPL51, MRPL53, MRPL54, MRPL58, MRPL9,
MRPS10, MRPS11, MRPS12, MRPS15, MRPS16, MRPS18A, MRPS18B, MRPS18C, MRPS22, MRPS25, MRPS26, MRPS31, MRPS31P5, MRPS34, MRPS35, MRPS5, MRPS6, MRS2, MRTO4, MSANTD2, MSANTD2-AS1, MSL2, MSRB1, MSRB2, MSX1,
MTAP, MTBP, MTCH1, MTERF3, MTERF4, MTF2, MTG1, MTG2, MTHFD2, MTHFD2L, MTHFS, MTHFSD, MTIF2, MTM1, MTMR10, MTMR2, MTMR4, MTMR9, MTOR, MTR, MTREX, MTRF1, MTRFR, MTRR, MTTP,
MTUS1, MTUS1-DT, MTX2, MUL1, MUTYH, MVB12A, MVD, MVK, MXD1, MXI1, MYBL1, MYC, MYD88, MYH10, MYH9, MYH9-DT, MYL6B, MYLIP, MYNN, MYO18A, MYO19, MYO1B, MYOF, MYORG, MZF1,
N4BP2L2, NAA20, NAA38, NAALADL2, NABP1, NACA, NAE1, NAGK, NALT1, NANP, NANS, NAP1L4, NAPB, NAPEPLD, NARF, NARF-AS2, NASP, NAXD, NBPF1, NBPF3, NCAPD2, NCAPD3, NCBP1, NCBP3, NCDN,
NCEH1, NCKAP1, NCKIPSD, NCLN, NCOA2, NCOA3, NCOA5, NCOA7, NDC1, NDE1, NDFIP1, NDFIP2, NDFIP2-AS1, NDOR1, NDRG1, NDST2, NDUFA10, NDUFA13, NDUFA2, NDUFA3, NDUFA7, NDUFAB1, NDUFAF1, NDUFAF3, NDUFAF6,
NDUFAF8, NDUFB1, NDUFB10, NDUFB2, NDUFB3, NDUFB7, NDUFB9, NDUFC1, NDUFC2, NDUFC2-KCTD14, NDUFS2, NDUFS3, NDUFS6, NDUFS7, NDUFV1, NDUFV1-DT, NEAT1, NEDD8, NEDD8-MDP1, NEGR1, NELFA, NELFB, NELFCD, NELFE, NEMP2,
NEMP2-DT, NET1, NEU1, NEURL2, NFAT5, NFATC2, NFATC2IP, NFE2L2, NFKB2, NFKBIA, NFKBIB, NFKBIL1, NFKBIZ, NFS1, NFU1, NFXL1, NFYB, NGLY1, NHERF1, NHERF2, NHLRC2, NHLRC3, NHSL1, NIBAN3, NICN1,
NIF3L1, NIN, NINJ1, NIPSNAP1, NKAIN1, NKAIN4, NKAPD1, NKD1, NKIRAS1, NLRX1, NME1, NME1-NME2, NME6, NMNAT1, NMT1, NOB1, NOC2L, NOC4L, NOD1, NOL10, NOL12, NOL7, NOL8, NOL9, NOLC1,
NOM1, NOP14, NOP16, NOP2, NOP53, NOP56, NORAD, NOS3, NOSIP, NOTCH1, NOTUM, NOVA1, NOVA1-DT, NOXA1, NPC1L1, NPHP3, NPHP3-ACAD11, NPIPB2, NPLOC4, NPM1, NPRL2, NPTXR, NPW, NQO1, NQO1-DT,
NQO2, NQO2-AS1, NR0B2, NR1H3, NR2C1, NR2C2, NR4A2, NR5A1, NR6A1, NRARP, NRAV, NRBP2, NRDC, NRDE2, NREP, NRF1, NRP1, NRSN2-AS1, NSA2, NSFL1C, NSL1, NSMAF, NSMCE4A, NSUN2, NSUN5,
NSUN6, NT5C, NT5C3A, NT5DC3, NTAN1, NTHL1, NTN1, NUCB1, NUCB1-AS1, NUCB2, NUCKS1, NUCLEOLIN, NUDCD1, NUDCD3, NUDT1, NUDT12, NUDT13, NUDT16, NUDT16-DT, NUDT16L1, NUDT19, NUDT4, NUDT5, NUF2, NUFIP2,
NUP107, NUP153, NUP160, NUP188, NUP205, NUP214, NUP37, NUP43, NUP50, NUP50-DT, NUP62, NUP88, NUP93, NUP93-DT, NUTF2, NUTM2A-AS1, NUTM2B-AS1, NVL, NXF1, NXPH3, NXT1, OARD1, OAT, OAZ1, OAZ3,
OBSL1, ODAD3, ODR4, OGDH, OGFOD3, OLA1, OPA1, OPN3, ORC5, ORMDL1, ORMDL3, OSBPL1A, OSBPL6, OSBPL8, OSCAR, OST4, OSTC, OTUD1, OTUD3, OTUD4, OTULIN, OTULIN-DT, OTX1, OVCA2, OXCT2P1,
OXNAD1, OXSR1, P2RX4, P4HA1, P4HB, PA2G4, PABPC1, PABPC4, PACC1, PACRG, PACSIN2, PAF1, PAFAH2, PAK1IP1, PAK2, PAK4, PALB2, PAM16, PANK1, PANK1-AS1, PANK3, PANK4, PAOX, PAPOLA, PAQR3,
PARD6B, PARG, PARGP1, PARL, PARN, PARP16, PARP2, PARP4, PARP8, PARPBP, PASK, PATJ, PATL2, PAXIP1, PAXIP1-DT, PBRM1, PCBD1, PCBD2, PCBP1, PCBP1-AS1, PCBP2, PCED1A, PCGF3-AS1, PCGF6, PCID2,
PCIF1, PCK2, PCLAF, PCM1, PCMT1, PCMTD1, PCMTD2, PCNA, PCOLCE2, PCYOX1, PCYT2, PDAP1, PDCD10, PDCD11, PDCD2, PDE6D, PDF, PDGFB, PDHX, PDIA3, PDIA4, PDIA5, PDIA6, PDK1, PDLIM1,
PDLIM5, PDSS1, PEAK1, PECR, PEDS1, PEDS1-UBE2V1, PEG3, PELI1, PEMT, PEPD, PER2, PES1, PET117, PEX1, PEX12, PEX13, PEX14, PEX26, PEX3, PFDN6, PFKFB4, PFKM, PFN4, PGAM5, PGBD1,
PGBD4, PGD, PGF, PGGT1B, PGLS, PGLS-DT, PGM2L1, PGP, PGS1, PHACTR2, PHACTR4, PHB1, PHF10, PHF12, PHF13, PHF23, PHF5A, PHIP, PHLDA1, PHLDA3, PHLPP1, PHYKPL, PI4K2B, PIAS2, PIDD1,
PIERCE2, PIEZO1, PIGG, PIGP, PIGT, PIGU, PIGW, PIH1D2, PIK3C2A, PIK3CA, PIK3CA-DT, PIK3CB, PIK3R1, PIK3R3, PIM1, PINK1, PIPOX, PITHD1, PJVK, PKIB, PKIG, PKM, PKN2, PLAA, PLAG1,
PLAGL2, PLCD1, PLCG1, PLCL1, PLEC, PLEKHA1, PLEKHA6, PLEKHA8, PLEKHA8P1, PLEKHF2, PLEKHH1, PLEKHM3, PLEKHO2, PLGRKT, PLIN2, PLK2, PLOD1, PLOD2, PLPBP, PLSCR4, PLXNA3, PMEL, PMM1, PMPCB, PMS1,
PMS2, PNISR, PNKD, PNPLA3, PNPLA6, PNPLA8, PNPT1, PNRC1, PNRC1-DT, POC1B-GALNT4, POFUT1, POGK, POGLUT2, POLD3, POLDIP2, POLDIP3, POLE2, POLE3, POLG, POLG-DT, POLG2, POLH, POLK, POLR1A, POLR1B,
POLR1C, POLR1F, POLR1G, POLR1H, POLR1HASP, POLR2C, POLR2D, POLR2E, POLR2H, POLR2M, POLR3C, POLR3D, POLR3F, POLR3K, POLRMT, POMGNT2, POMT2, PON2, POP1, POP4, POR, POU4F1, PPAN, PPCDC, PPHLN1,
PPIA, PPIB, PPIF, PPIL2, PPIL3, PPIL4, PPIP5K2, PPM1B, PPP1CB, PPP1R10, PPP1R11, PPP1R12B, PPP1R12C, PPP1R13L, PPP1R14B, PPP1R15B, PPP1R21, PPP1R37, PPP1R3D, PPP1R3G, PPP1R7, PPP1R8, PPP2R2D, PPP2R3C, PPP2R5B,
PPP4C, PPP6C, PPRC1, PPWD1, PRAF2, PRAG1, PRANCR, PRCC, PRDM11, PRDM15, PRDM2, PRDM6-AS1, PRDX1, PRDX2, PRELID2, PRELID3A, PREPL, PRH1, PRH1-PRR4, PRIM1, PRIMPOL, PRKACA, PRKCA, PRKCD, PRKCI,
PRKCQ, PRKCQ-AS1, PRKCSH, PRKD3, PRKD3-DT, PRKDC, PRKG1-AS1, PRKN, PRKRA, PRMT1, PRMT2IP, PRMT3, PRMT5, PRMT5-DT, PRMT6, PRMT7, PROCA1, PRORP, PRORSD1P, PROS1, PROSER1, PROX1, PROX1-AS1, PRPF18, PRPF31,
PRPF38B, PRPF4, PRPF6, PRR13, PRR14, PRR4, PRRG2, PRXL2A, PRXL2B, PSAP, PSCA, PSENEN, PSKH1, PSMA2, PSMA4, PSMB1, PSMB6, PSMC2, PSMC3, PSMC4, PSMD10, PSMD11, PSMD12, PSMD14, PSMD14-DT,
PSMD2, PSMD3, PSMD4, PSMD6, PSMD7, PSMD7-DT, PSMD8, PSME3, PSME4, PSMF1, PSMG1, PSMG2, PSMG3, PSMG3-AS1, PSTK, PTBP1, PTCD1, PTCD3, PTDSS1, PTDSS2, PTEN, PTER, PTMA, PTMS, PTOV1,
PTOV1-AS1, PTP4A1, PTPN1, PTPN11, PTPN12, PTPN18, PTPN23, PTPN23-DT, PTPRA, PTPRG, PTPRZ1, PTRHD1, PUF60, PUM2, PURA, PUS10, PUS3, PWWP2A, PWWP2B, PXN-AS1, PXT1, PYGB, PYGL, PYROXD1, PYROXD2,
PYURF, QDPR, QPRT, QTRT2, R3HCC1L, R3HDM1, RAB11FIP1, RAB11FIP4, RAB18, RAB1A, RAB1B, RAB20, RAB22A, RAB29, RAB30, RAB30-DT, RAB32, RAB35, RAB35-AS1, RAB3C, RAB3GAP1, RAB42, RAB5B, RAB5C, RAB5IF,
RAB6B, RAB8B, RABAC1, RABEP1, RABGGTA, RABGGTB, RACK1, RAD1, RAD17, RAD18, RAD50, RAD51, RAD51-AS1, RAD51AP1, RAD51B, RAD52, RAD9A, RAE1, RAG1, RALBP1, RALGAPA2, RALY, RANBP10, RANBP2, RANGAP1,
RAP1B, RAP1GAP, RAP2B, RARS1, RASA2, RASD1, RASGEF1B, RASGRF2, RASL11A, RBBP5, RBBP6, RBBP9, RBFA, RBL1, RBL2, RBM12, RBM15, RBM15B, RBM20, RBM25, RBM33, RBM33-DT, RBM34, RBM38, RBM39,
RBM41, RBM42, RBM45, RBM48, RBM6, RBMS1, RBMXL1, RBP4, RCC1, RCC1L, RCE1, RCHY1, RCN1, RCN2, RCOR1, RDH11, RDH14, RECQL5, REEP4, RELL2, RELN, RELT, REPS1, RER1, RERE,
RETREG3, RETSAT, REV3L, REXO1, REXO2, REXO4, REXO5, RFC4, RFC5, RFNG, RFT1, RFX1, RFX3, RFXANK, RGL1, RGP1, RGS10, RGS5, RHOB, RIC1, RIC8B, RIDA, RIMOC1, RING1, RIOK1,
RIOK2, RIPK1, RIPPLY2, RLIG1, RMDN2, RMND5B, RMP24, RMRP, RN7SK, RN7SKP114, RN7SL1, RN7SL521P, RN7SL525P, RN7SL832P, RNA5SP146, RNA5SP283, RNASEH2A, RNASEH2C, RND1, RNF10, RNF114, RNF115, RNF121, RNF130, RNF139,
RNF139-DT, RNF141, RNF146, RNF149, RNF187, RNF19A, RNF19B, RNF207, RNF213-AS1, RNF25, RNF38, RNF6, RNF7, RNFT2, RNPS1, RNU1-1, RNU12, RNU2-63P, RNU4-1, RNU4ATAC, RNU5A-1, RNU5B-1, RNU5E-1, RNU5E-6P, RNU5F-1,
RNU6-7, RNU6-92P, RNU6ATAC, RNU7-1, RNVU1-14, RNVU1-15, RNVU1-28, RNVU1-6, ROM1, ROMO1, RPAIN, RPAP2, RPF1, RPGRIP1L, RPIA, RPL10A, RPL11, RPL12, RPL13, RPL14, RPL15, RPL17, RPL17-C18orf32, RPL18, RPL18A,
RPL22, RPL23, RPL23A, RPL23AP79, RPL26, RPL26L1, RPL26L1-AS1, RPL27, RPL27A, RPL28, RPL29, RPL3, RPL30, RPL32, RPL32P3, RPL34, RPL34-DT, RPL36, RPL37, RPL37A, RPL37A-DT, RPL38, RPL4, RPL41, RPL5,
RPL6, RPL7A, RPL7L1, RPL8, RPLP0, RPLP1, RPLP2, RPN1, RPN2, RPP21, RPP30, RPP38, RPP38-DT, RPP40, RPRD1B, RPS11, RPS12, RPS13, RPS14, RPS15, RPS15A, RPS16, RPS17, RPS18, RPS19,
RPS19BP1, RPS2, RPS20, RPS23, RPS24, RPS25, RPS26, RPS27, RPS27A, RPS27L, RPS28, RPS29, RPS3, RPS5, RPS6, RPS6KB2, RPS7, RPS8, RPS9, RPSAP31, RPTOR, RRBP1, RRM2, RRN3, RRP15,
RRP1B, RRS1, RRS1-DT, RSAD1, RSBN1, RSL1D1, RSPH3, RSRC1, RSRC2, RSRP1, RTEL1, RTEL1-TNFRSF6B, RTF2, RTL10, RTN1, RTN4RL1, RTTN, RUFY2, RUNX2, RUSF1, RUSF1-DT, RUVBL1, RWDD1, RWDD3, RWDD3-DT,
S100A1, S100A13, SACK1D, SACM1L, SAFB, SAFB2, SAMD12, SAMD13, SAMD4B, SAMM50, SAP18, SAP30, SAP30-DT, SAP30BP, SAR1A, SAR1B, SARAF, SARS2, SART1, SASS6, SAT1, SAT1-DT, SAV1, SAXO2, SAYSD1,
SBNO2, SC5D, SCAF1, SCAF8, SCAMP3, SCAMP4, SCARB2, SCARNA13, SCARNA16, SCARNA2, SCFD1, SCLY, SCN1B, SCNN1D, SCO1, SCRIB, SCRT2, SCYL3, SDC4, SDCBP, SDCBP2-AS1, SDCCAG8, SDF4, SDHAF1, SDHAF3,
SDHAF4, SDHAP1, SDHC, SEC11A, SEC11C, SEC14L1, SEC22B, SEC23A, SEC24B, SEC24B-AS1, SEC24C, SEC31A, SEC61A1, SEC61A2, SEC61B, SECISBP2, SEL1L, SELENOH, SELENOO, SELENOOLP, SELENOP, SELENOT, SELENOW, SEMA3G, SEMA5B,
SEMA6C, SEMA7A, SENP1, SENP5, SENP6, SEPTIN10, SEPTIN7P9, SERBP1, SERINC1, SERINC5, SERP1, SERPINA1, SERPINA10, SERPINA11, SERPINB1, SERPINB9, SERPINE1, SERPINF1, SERPINI1, SERTAD2, SESN1, SESN2, SETD1A, SETD9, SETMAR,
SETX, SF3A1, SF3A3, SF3B2, SF3B3, SF3B5, SF3B6, SFPQ, SFR1, SFSWAP, SFT2D1, SFT2D3, SFXN5, SGK1, SGK3, SGMS1, SGO2, SGPL1, SH2B1, SH2D6, SH2D7, SH3BGRL2, SH3BGRL3, SH3RF1, SHARPIN,
SHB, SHCBP1, SHLD1, SHLD2, SHLD3, SHPK, SHROOM1, SHROOM3, SIKE1, SIL1, SIPA1L1, SIPA1L3, SIRPA, SIRT1, SIRT2, SIRT4, SIRT5, SIRT6, SIX5, SKA3, SKIC2, SKIC3, SKIDA1, SKP1, SKP2,
SLBP, SLC12A2, SLC12A2-DT, SLC12A6, SLC13A3, SLC13A5, SLC16A1, SLC16A3, SLC16A6, SLC1A5, SLC20A2, SLC22A5, SLC24A1, SLC25A1, SLC25A10, SLC25A12, SLC25A13, SLC25A19, SLC25A3, SLC25A30, SLC25A33, SLC25A4, SLC25A45, SLC25A51, SLC25A6,
SLC26A6, SLC27A4, SLC27A5, SLC30A5, SLC30A6, SLC30A6-DT, SLC31A2, SLC33A1, SLC33A2, SLC35A1, SLC35A3, SLC35B1, SLC35B4, SLC35F5, SLC35F6, SLC35G2, SLC35H1, SLC37A3, SLC38A2, SLC38A7, SLC38A9, SLC39A13, SLC39A3, SLC39A4, SLC39A9,
SLC3A2, SLC40A1, SLC41A3, SLC41A3-AS1, SLC44A1, SLC4A1AP, SLC4A2, SLC4A4, SLC4A7, SLC52A2, SLC5A3, SLC5A6, SLC61A1, SLC66A1, SLC6A11, SLC71A1, SLC7A5, SLC7A6OS, SLC9A1, SLC9B2, SLIRP, SLK, SLMAP, SLTM, SLX4IP,
SLX9, SMAD2, SMAD5, SMARCAL1, SMARCD1, SMARCD2, SMARCE1, SMC5, SMC6, SMCR8, SMG1P1, SMG1P3, SMG5, SMG7, SMG7-AS1, SMG8, SMG9, SMIM12, SMIM13, SMIM15, SMIM19, SMIM30, SMKR1, SMO, SMOX,
SMPD3, SMPDL3A, SMUG1, SMURF2, SNAI1, SNAI2, SNAI3-AS1, SNAP47, SNAPC3, SNAPC4, SNAPIN, SNF8, SNHG1, SNHG10, SNHG11, SNHG12, SNHG16, SNHG17, SNHG19, SNHG20, SNHG25, SNHG29, SNHG3, SNHG31, SNHG32,
SNHG33, SNHG4, SNHG5, SNHG7, SNHG8, SNORA13, SNORA16A, SNORA21, SNORA24, SNORA26, SNORA50C, SNORA57, SNORA78, SNORD101, SNORD104, SNORD118, SNORD12C, SNORD15A, SNORD25, SNORD26, SNORD27, SNORD42B, SNORD43, SNORD45C, SNORD46,
SNORD48, SNORD49A, SNORD54, SNORD55, SNORD58B, SNORD59A, SNORD60, SNORD95, SNRK, SNRNP200, SNRNP25, SNRNP27, SNRNP35, SNRNP70, SNRPB, SNRPB2, SNRPD3, SNRPE, SNTB2, SNW1, SNX1, SNX10, SNX12, SNX13, SNX14,
SNX16, SNX17, SNX18, SNX21, SNX27, SNX29, SNX5, SOCS1, SOD2, SOS1, SOWAHC, SOX13, SOX18, SOX2-OT, SOX6, SOX9, SOX9-AS1, SP100, SP2, SP5, SP6, SPAST, SPATA20, SPATS2, SPATS2L,
SPC25, SPCS2, SPDYC, SPECC1, SPECC1-DT, SPG11, SPHK1, SPHK2, SPIDR, SPINDOC, SPNS1, SPON2, SPOPL, SPPL3, SPRING1, SPRYD3, SPSB1, SPTAN1, SPTBN1, SPTLC1, SPTY2D1, SPX, SRA1, SRARP, SRCAP,
SRD5A1, SREBF2, SREK1, SREK1IP1, SRFBP1, SRM, SRP68, SRPRB, SRRD, SRRM1, SRSF1, SRSF10, SRSF11, SRSF2, SRSF3, SRSF5, SRSF6, SRSF7, SRSF9, SSBP1, SSR2, SSR3, SSR4P1, SSTR2, SSU72,
SSU72-AS1, ST20, ST20-MTHFS, ST3GAL2, ST3GAL3, ST6GALNAC2, STAG1, STAG3L3, STARD10, STARD3, STARD7, STAT1, STAT5A, STAU1, STC2, STEAP2, STEAP2-AS1, STEAP3, STK10, STK11IP, STK17A, STK25, STK35, STK36, STK38,
STK38L, STK40, STKLD1, STMN1, STMN3, STN1, STOML2, STOX1, STRADA, STRADB, STRN, STX10, STX11, STX16, STX16-NPEPL1, STX18, STX18-AS1, STXBP4, STXBP5-AS1, SUCLG1, SUCO, SUGP1, SUGT1, SUGT1-DT, SUMF2,
SUMO2, SUPT20H, SUPT3H, SUPT4H1, SUPT5H, SUPT7L, SUPV3L1, SURF4, SUV39H2, SVIL, SWI5, SWT1, SYBU, SYF2, SYMPK, SYNCRIP, SYNJ2BP, SYNJ2BP-COX16, SYNRG, SYPL1, SYT3, SZRD1, TAB1, TAB2, TACC3,
TACO1, TADA2A, TADA3, TAF11, TAF15, TAF1A, TAF1A-AS1, TAF1C, TAF3, TAF4, TAF5L, TAF6, TAF8, TAF9, TAFA2, TAMM41, TANGO6, TANK, TARBP2, TARDBP, TARS2, TARS3, TAS1R1, TATDN1, TATDN3,
TBC1D19, TBC1D20, TBC1D22A, TBC1D22B, TBC1D2B, TBC1D31, TBC1D8, TBC1D8-AS1, TBC1D8B, TBCCD1, TBL2, TBL3, TBP, TBR1, TBX3, TBX6, TCAIM, TCEA2, TCEA3, TCEANC2, TCERG1, TCOF1, TCP1, TDP1, TDP2,
TECPR1, TEFM, TELO2, Telomerase-vert, TEPSIN, TERF1, TERF2, TESC, TET1, TEX2, TEX261, TEX264, TF, TFB2M, TFEB, TFIP11, TFIP11-DT, TFPI, TFPT, TFRC, TGFA, TGFB2, TGFBI, TGFBRAP1, TGIF1,
TGS1, THADA, THAP1, THAP11, THAP2, THAP4, THAP5, THAP6, THEM4, THOC1, THRAP3, THTPA, THUMPD1, THYN1, TIAL1, TICAM1, TIGD1, TIGD6, TIMCC, TIMM13, TIMM21, TIMM22, TIMM23, TIMM23B, TIMM29,
TIMM44, TIMM9, TIMP2, TJP1, TK1, TKFC, TLCD5, TLN1, TLN2, TLNRD1, TM2D1, TM2D3, TM4SF19-AS1, TM7SF2, TM9SF3, TM9SF4, TMA16, TMA7, TMBIM1, TMBIM4, TMC6, TMC7, TMCO1, TMED10, TMED5,
TMED7, TMED7-TICAM2, TMED9, TMEM101, TMEM102, TMEM105, TMEM106B, TMEM109, TMEM11, TMEM11-DT, TMEM115, TMEM117, TMEM123, TMEM123-DT, TMEM127, TMEM129, TMEM132B, TMEM138, TMEM141, TMEM147, TMEM147-AS1, TMEM14B, TMEM14B-DT, TMEM150A, TMEM160,
TMEM161A, TMEM169, TMEM170A, TMEM177, TMEM179B, TMEM184C, TMEM186, TMEM198B, TMEM203, TMEM208, TMEM214, TMEM216, TMEM217, TMEM222, TMEM223, TMEM230, TMEM242, TMEM245, TMEM248, TMEM250, TMEM258, TMEM263, TMEM263-DT, TMEM33, TMEM41A,
TMEM41B, TMEM43, TMEM50B, TMEM59, TMEM63B, TMEM68, TMEM69, TMEM70, TMEM79, TMEM87B, TMEM94, TMEM9B, TMOD2, TMSB10, TMTC3, TMUB1, TMX1, TMX4, TNFAIP1, TNFAIP3, TNFAIP8, TNFRSF10D, TNFSF9, TNIP2, TNKS2,
TNKS2-DT, TNNC2, TNPO1, TNPO2, TNPO3, TNRC6A, TNRC6B, TNRC6C, TOB1, TOB1-AS1, TOB2, TOE1, TOGARAM1, TOMM22, TOMM6, TOP1, TOP3A, TOP3B, TOPORS, TOR1AIP1, TOR1AIP2, TOR2A, TP53, TPCN1, TPD52L2,
TPGS1, TPI1, TPI1P2, TPM1, TPM3, TPR, TPRKB, TPRN, TPST1, TPT1, TPX2, TRA2A, TRA2B, TRABD, TRABD-AS1, TRAF1, TRAF3IP2-AS1, TRAF4, TRAF6, TRAF7, TRAK2, TRAM1, TRAPPC10, TRAPPC13, TRAPPC2B,
TRAPPC2L, TRAPPC3, TRAPPC4, TRAPPC8, TRCR1, TRDMT1, TRERF1, TRIAP1, TRIB1, TRIM16, TRIM16L, TRIM2, TRIM23, TRIM24, TRIM25, TRIM27, TRIM28, TRIM4, TRIM41, TRIM44, TRIM47, TRIM52, TRIP10, TRIP11, TRIP13,
TRIP4, TRIR, TRMT1, TRMT10A, TRMT10C, TRMT11, TRMT13, TRMT1L, TRMT6, TRMU, TRNP1, TRPC4AP, TRPM7, TRPS1, TRUB1, TRUB2, TSACC, TSC2, TSC22D1, TSEN15, TSGA10, TSLIG2, TSLIG3B, TSN, TSNARE1,
TSNAX, TSNAX-DISC1, TSNAX-DT, TSNAXIP1, TSPAN10, TSPAN14, TSPEAR-AS1, TSR1, TSR3, TSSC4, TSSK3, TSSK6, TSTD2, TSTD3, TTBK1, TTC13, TTC17, TTC23, TTC28, TTC3, TTC33, TTC4, TTI1, TTI2, TTLL12,
TTPA, TTPAL, TUBA1A, TUBA1B, TUBA1C, TUBA4A, TUBB2A, TUBB3, TUBB4B, TUBG1, TUBG2, TUBGCP2, TUBGCP3, TUBGCP5, TUBGCP6, TUFM, TUFT1, TUT4, TUT7, TVP23B, TWF2, TWF2-DT, TXLNA, TXN, TXNDC11,
TXNDC15, TXNDC9, TXNIP, TXNL1, TXNL4A, TXNL4B, TYMS, TYSND1, TYW5, TZMP1, U2AF1L4, UAP1, UBA2, UBA5, UBAC1, UBAC2, UBALD1, UBAP2, UBB, UBC, UBE2D1, UBE2D3, UBE2D4, UBE2N, UBE2Q2,
UBE2S, UBE2V1, UBE2V2, UBE2Z, UBE3A, UBE3B, UBE3D, UBFD1, UBIAD1, UBL7, UBL7-DT, UBQLN1, UBQLN1-AS1, UBQLN4, UBR2, UBR4, UBTD1, UBXN2B, UBXN4, UCK1, UCKL1, UFD1, UFSP2, UGCG, UGDH,
UGDH-AS1, UGP2, UNC119B, UNC45A, UNC50, UNK, UPF2, UPF3A, UQCC1, UQCC2, UQCC4, UQCC6, UQCR10, UQCRH, URB2, URGCP, USE1, USP13, USP15, USP19, USP20, USP24, USP3, USP30, USP31,
USP34, USP34-DT, USP35, USP36, USP39, USP4, USP40, USP42, USP45, USP46, USP46-DT, USP47, USP48, USP6NL, USPL1, UTP11, UTP23, UTP3, UTP4, VAC14, VAMP1, VAMP7, VAMP8, VAPA, VARS2,
VASN, VASP, VCPIP1, VEGFA, VEZT, VGLL4, VIL1, VIPAS39, VIRMA, VIRMA-DT, VKORC1, VMA12, VMA21, VMP1, VPS13D, VPS16, VPS25, VPS26A, VPS26B, VPS26C, VPS33B, VPS33B-DT, VPS35L, VPS36, VPS41,
VPS45, VPS4A, VPS4B, VPS50, VPS51, VPS52, VPS54, VPS9D1, VRK1, VRK3, VRTN, VSIR, VSNL1, VTI1A, VTI1B, VWA8, VWA8-AS1, WAPL, WAPL-DT, WARS1, WASF1, WASHC2C, WASHC2FP, WASHC3, WASHC4,
WASL, WBP2, WBP4, WDCP, WDFY1, WDFY2, WDPCP, WDR1, WDR11, WDR11-DT, WDR12, WDR24, WDR25, WDR27, WDR36, WDR37, WDR43, WDR45B, WDR46, WDR53, WDR55, WDR59, WDR81, WDR82, WDR83,
WDR83OS, WDR87, WDR90, WDTC1, WEE2-AS1, WIPI2, WIZ, WNK1, WNT10A, WRAP53, WRAP73, WRNIP1, WSB1, WTAP, WWP2, XNDC1N, XPA, XPO4, XPO5, XPOT, XPOTP1, XRN1, XRN2, XRRA1, XTBD1,
XXYLT1, YAE1, YAE1-DT, YAF2, YARS2, YBEY, YBX1, YEATS2, YEATS4, YES1, YIPF2, YIPF3, YJU2, YKT6, YLPM1, YME1L1, YWHAG, YWHAH, YWHAQ, Y_RNA, Z82244.2, Z93241.1, ZAR1L, ZBED6, ZBTB17,
ZBTB22, ZBTB34, ZBTB35, ZBTB37, ZBTB4, ZBTB42, ZBTB45, ZBTB46, ZBTB6, ZBTB7A, ZC3H10, ZC3H11A, ZC3H12A, ZC3H15, ZC3H6, ZC3H7A, ZC3HC1, ZC4H2, ZCCHC24, ZCCHC8, ZCWPW1, ZDHHC16, ZDHHC17, ZDHHC21, ZDHHC3,
ZDHHC4, ZDHHC6, ZDHHC7, ZEB1, ZEB1-AS1, ZFAND1, ZFAND4, ZFAND5, ZFAS1, ZFAT, ZFC3H1, ZFHX2, ZFP1, ZFP14, ZFP30, ZFP36, ZFP36L2, ZFP62, ZFP64, ZFP90, ZFP91, ZFPL1, ZFR, ZFYVE1, ZFYVE19,
ZFYVE27, ZFYVE28, ZGPAT, ZIM2, ZKSCAN2, ZKSCAN2-DT, ZKSCAN5, ZKSCAN8, ZMAT2, ZMAT5, ZMIZ1, ZMIZ1-AS1, ZMPSTE24, ZNF10, ZNF112, ZNF114, ZNF133, ZNF134, ZNF140, ZNF143, ZNF143-AS1, ZNF146, ZNF148, ZNF155, ZNF165,
ZNF169, ZNF17, ZNF174, ZNF175, ZNF18, ZNF180, ZNF181, ZNF184, ZNF189, ZNF195, ZNF2, ZNF200, ZNF202, ZNF211, ZNF212, ZNF217, ZNF219, ZNF221, ZNF223, ZNF224, ZNF225, ZNF225-AS1, ZNF226, ZNF227, ZNF23,
ZNF230, ZNF230-DT, ZNF232, ZNF232-AS1, ZNF235, ZNF239, ZNF24, ZNF248, ZNF25, ZNF25-DT, ZNF251, ZNF253, ZNF26, ZNF260, ZNF263, ZNF268, ZNF274, ZNF276, ZNF277, ZNF283, ZNF284, ZNF286A, ZNF302, ZNF304, ZNF316,
ZNF317, ZNF32, ZNF324B, ZNF329, ZNF331, ZNF337, ZNF337-AS1, ZNF33A, ZNF341-AS1, ZNF343, ZNF345, ZNF350, ZNF354A, ZNF354B, ZNF354C, ZNF37A, ZNF37BP, ZNF383, ZNF384, ZNF397, ZNF398, ZNF408, ZNF410, ZNF416, ZNF417,
ZNF419, ZNF420, ZNF423, ZNF425, ZNF428, ZNF436, ZNF436-AS1, ZNF444, ZNF445, ZNF45, ZNF451, ZNF460, ZNF460-AS1, ZNF461, ZNF473, ZNF485, ZNF500, ZNF511, ZNF511-PRAP1, ZNF512B, ZNF513, ZNF514, ZNF518A, ZNF524, ZNF527,
ZNF529, ZNF529-AS1, ZNF530, ZNF543, ZNF546, ZNF547, ZNF548, ZNF549, ZNF550, ZNF552, ZNF554, ZNF556, ZNF561, ZNF561-AS1, ZNF564, ZNF565, ZNF566, ZNF567, ZNF568, ZNF569, ZNF56P, ZNF570, ZNF573, ZNF580, ZNF581,
ZNF582, ZNF582-DT, ZNF583, ZNF585B, ZNF592, ZNF593, ZNF598, ZNF599, ZNF605, ZNF606, ZNF606-AS1, ZNF609, ZNF614, ZNF621, ZNF622, ZNF623, ZNF624, ZNF627, ZNF628, ZNF639, ZNF646, ZNF654, ZNF668, ZNF669, ZNF684,
ZNF688, ZNF689, ZNF691, ZNF691-DT, ZNF7, ZNF700, ZNF706, ZNF71, ZNF721, ZNF736, ZNF737, ZNF747, ZNF747-DT, ZNF749, ZNF76, ZNF764, ZNF766, ZNF767P, ZNF770, ZNF772, ZNF773, ZNF774, ZNF775, ZNF776, ZNF778,
ZNF778-DT, ZNF780A, ZNF781, ZNF782, ZNF785, ZNF786, ZNF789, ZNF79, ZNF790, ZNF8, ZNF8-DT, ZNF8-ERVK3-1, ZNF805, ZNF829, ZNF835, ZNF837, ZNF84, ZNF84-DT, ZNF850, ZNF850-DT, ZNF862, ZNF875, ZNF878, ZNFX1, ZNRD2,
ZPLD2P, ZRANB3, ZSCAN12, ZSCAN16-AS1, ZSCAN20, ZSCAN22, ZSCAN25, ZSCAN31, ZSCAN32, ZSCAN5A, ZSCAN5A-AS1, ZSWIM8, ZSWIM9, ZUP1, ZW10, ZWILCH, ZYX
